hydrogen peroxide transmembrane transport
Macaca mulatta, Gene Ontology annotations

The process in which H2O2 is transported across a membrane.

Identifier: GO:0080170
Synonyms: hydrogen peroxide membrane transport
Parent terms: is a transmembrane transport
Aspect: biological process
Evidence codes: IEA electronic annotation

Genes annotated directly (2):
- AQP11 (aquaporin 11): involved in, IEA
- AQP8 (aquaporin 8): involved in, IEA
